# glutamate synthase activity

Organism: Candida albicans SC5314
Source: Gene Ontology annotations
Aspect: molecular function
Evidence codes: IEA electronic annotation

Catalysis of the formation of L-glutamine and 2-oxoglutarate from L-glutamate, using NADH, NADPH or ferredoxin as hydrogen acceptors.

Genes annotated directly (1):
- GLT1 (glutamate synthase (NADH)): enables, IEA

Identifier: GO:0015930
Parent terms: is a oxidoreductase activity, acting on the CH-NH2 group of donors
Child terms with annotated genes: glutamate synthase (NADH) activity (1)
